Organism: Homo sapiens
Source: Harmonizome
Sets of proteins targeted by drugs by manual literature curation

CYP2B6 (Lopinavir)
ESR2, NCOA1 (5-HYDROXY-2-(4-HYDROXYPHENYL)-1-BENZOFURAN-7-CARBONITRILE)
SCN10A, SCN3A, SCN9A (Lacosamide)
CHRNA4, CHRNB2 (ABT-089)
ALB, PRNP, SLC22A11, SLC22A6, SLC22A7, SLC22A8 (Tetracycline; A broad-spectrum polyketide antibiotic produced by the Streptomyces genus of actinobacteria. (Chemical Entities of Biological Interest Ontology, CHEBI_27902))
IL1B (VP025)
PPT1 (1-Hexadecylsulfonyl Fluoride)
HRH1 (Alimemazine)
ATP6V1C1, B3GAT1, DDX6, HIF1AN, TREM1 (D-tartaric acid; The D-enantiomer of tartaric acid. (Chemical Entities of Biological Interest Ontology, CHEBI_15672))
RNASE1, RNASE4 (2'-Deoxyuridine 3'-Monophosphate)
AR, CYP19A1, CYP3A4, ESR1, PGR, SRD5A1 (Levonorgestrel; A 17beta-hydroxy steroid that has formula C21H28O2. (Chemical Entities of Biological Interest Ontology, CHEBI_6443))
HEXB (2-Acetamido-2-Deoxy-D-Glucono-1,5-Lactone)
CSF2, CSF2RA (KB002)
GNRHR (NBI-56418)
AURKA (2-(1H-pyrazol-3-yl)-1H-benzimidazole)
IL6, TNF (YSIL6)
DPYD (6-Carboxymethyluracil)
DPP4 (Alogliptin; A piperidine that is 3-methyl-2,4-dioxo-3,4-dihydropyrimidine carrying additional 2-cyanobenzyl and 3-aminopiperidin-1-yl groups at positions 1 and 2 respectively (the R-enantiomer). Used in the form of its benzoate salt for treatment of type 2 diabetes. (Chemical Entities of Biological Interest Ontology, CHEBI_72323))
ALPL, GABRB2, GABRB3 (Fospropofol)
CES1P1 (1,1,1-TRIFLUORO-3-(OCTYLTHIO)ACETONE)
ALB, ORM1, VKORC1 (Acenocoumarol)
F2, F5 (ART-123)
CA2 (AL4623)
NOS2 (4-(1,3-BENZODIOXOL-5-YLOXY)-2-[4-(1H-IMIDAZOL-1-YL)PHENOXY]-6-METHYLPYRIMIDINE)
FLT3 (AC220)
SLC15A1, SLC15A2 (Oxacillin; A penicillin antibiotic carrying a 5-methyl-3-phenylisoxazole-4-carboxamide group at position 6. (Chemical Entities of Biological Interest Ontology, CHEBI_7809))
ANXA1, NR3C1 (Amcinonide; A corticosteroid that has formula C28H35FO7. (Chemical Entities of Biological Interest Ontology, CHEBI_31199))
F2, PLAU (2-(2-HYDROXY-BIPHENYL)-1H-BENZOIMIDAZOLE-5-CARBOXAMIDINE)
DHFR (Trimetrexate)
PDE4B, PDE4D ((S)-Rolipram)

Collection: DrugBank Drug Targets
